GOBP_REGULATION_OF_PHOSPHOLIPID_TRANSLOCATION
Homo sapiens, MSigDB 2026.2.Hs, GO biological process

regulation of phospholipid translocation

Exact source: GO:0061091

Members (5):
- ABCB4 (ATP binding cassette subfamily B member 4)
- ATP8A2 (ATPase phospholipid transporting 8A2)
- CDC50A (cell division cycle 50 P4-ATPase accessory subunit A)
- FASLG (Fas ligand)
- XRCC4 (X-ray repair cross complementing 4)
